Organism: Homo sapiens
Source: miEAA, miRTarBase mature

microRNAs (9):
hsa-miR-4650-5p, hsa-miR-1972, hsa-miR-329-3p, hsa-miR-3941, hsa-miR-603, hsa-miR-495-5p, hsa-miR-8485, hsa-miR-125b-2-3p, hsa-miR-362-3p

microRNA set: CSMD2
